# Foxa1 (forkhead box A1)

Organism: Rattus norvegicus
Source: TFLink, small- and large-scale evidence

Targets (1):
- Foxa2 (forkhead box A2)
